CDK5 (cyclin dependent kinase 5)
Homo sapiens, KEA3, Cheng.PPI library

Content: binding partners compiled by Cheng and colleagues

Interacting proteins (53):
ABL1 ACTN1 AMPH APP CABLES1 CABLES2 CCND2 CCNG1 CDC37 CDK16 CDK5R1 CDK5R2 CDK5RAP1 CDK7 CDKN1A CDKN1B CHN1 CSNK1D DAB1 DCX DNM1 ERBB3 EZR FSD1 FYN
GAK GSK3B LMTK1 MAP2K1 MAPK10 MAST1 MEF2A MIR9-1HG NDEL1 NES PAK1 PCNA PIP5K1C PPARG PPP1R1B PPP1R2 PSEN1 PTPN2 PURA RNF32 SET SRC STX1A STXBP1 SYN1
SYNJ1 TP53 WASF1
